Organism: Homo sapiens
Source: Gene Ontology annotations
Aspect: molecular function
Evidence codes: IBA biological aspect of ancestor; IDA direct assay; IEA electronic annotation; IPI physical interaction; ISS sequence or structural similarity; TAS traceable author statement

Genes annotated directly (10):
- ANGEL1 (angel homolog 1): enables, IDA PMID:23814182
- C8orf88 (chromosome 8 open reading frame 88): enables, IBA
- DDX3X (DEAD-box helicase 3 X-linked): enables, IDA PMID:17667941
- EIF4EBP1: enables, IDA PMID:23814182; IPI with EIF4E1B, UniProtKB:Q3UTA9 PMID:38177902; IEA; IBA
- EIF4EBP2: enables, IEA; ISS; IBA
- EIF4EBP3: enables, IEA; IBA
- EIF4G1: enables, IDA PMID:23814182; TAS PMID:25765080
- HHEX (hematopoietically expressed homeobox): enables, IPI with EIF4E PMID:12554669
- LARP1 (La ribonucleoprotein 1, translational regulator): enables, IPI with EIF4E PMID:20430826
- OTX2 (orthodenticle homeobox 2): enables, TAS PMID:15705863

GO term: eukaryotic initiation factor 4E binding
Binding to eukaryotic initiation factor 4E, a polypeptide factor involved in the initiation of ribosome-mediated translation.
Identifier: GO:0008190
Synonyms: eIF4E binding
Parent terms: is a translation initiation factor binding
